microRNA set: SLMAP
Species: Homo sapiens
Database: miEAA, miRTarBase mature

microRNAs (3):
- hsa-miR-130b-3p
- hsa-miR-19b-3p
- hsa-miR-21-5p
